# MXI1 (MAX interactor 1, dimerization protein)

Organism: Homo sapiens
Source: ChEA3, GTEx co-expression library
Content: the 300 genes whose expression follows the factor's most closely across GTEx samples

Co-expressed genes (300):
PRUNE2, IRAG1, PPP1CB, CRYZL1, LMOD1, ZHX3, DIXDC1, GPR21, DAAM2, C3orf70, INPP5A, ZMYND11, RAP1A, TCEAL3, SORBS1, TTLL7, KCNMB1, LPP, PALLD, NKD1, MYH11, DACT3, DSTN, SH3BGRL, PPP1R14A,
CALD1, AKT3, HPSE2, NACC2, ADARB1, ZFYVE21, RBSN, TAF9B, CCNI, JAM3, PCDH7, PPP1R12A, SELENOM, CCND2-AS1, ARHGAP10, MARF1, SSBP2, DPYSL3, BCL2L2, KLHL42, CEP104, MYL9, CAMK2G, TMEM47, IGSF9B,
CBX7, PCGF5, METTL24, EFHD1, MSRB3, S1PR3, RBPMS, RASL12, KCNMA1, CASC3, DGKG, RSF1, SPOPL, FOXP1, CHMP4A, CDS2, PCDHB10, PLCL1, SMAD9, SOBP, FAM20B, PFAS, SORT1, TNS1, KIF5B,
COX20, RAB31, RAB4A, SUN2, SAP30L, ADCY5, CACNB2, PRMT2, PPP1R21, GAB1, USP12, LRCH2, FBXW4, ACTN1, ADD1, HDAC9, BFSP1, MYOCD, TXNDC16, PLEKHA3, TPM2, LINC01278, ATP10A, JMY, FLNA,
DENND5A, LSM11, PTBP2, MPDZ, KCNQ4, MAGI2, NIBAN1, TSPAN2, RNF180, EPHA7, KAT2B, SNX15, ILF2, HLF, NFIA, NLGN1, WWTR1, CRTC3, TCEAL1, PCNP, COL4A5, MOB2, GNL3, NFYB, KLHL26,
SMTN, CSRP1, NOL6, SBDSP1, BTC, VAMP4, SYNM, ZNF34, FOXO4, STXBP3, GPC4, CSPG4, PRDM11, ARB2A, LINC00163, TNFSF12, FAM13C, CDKN1B, PPP1R12B, DIP2C, GAB2, ARHGEF25, PDE5A, SLMAP, GNAQ,
EDIL3, FBXO30, DDOST, MIR497HG, MECP2, SPOP, COL4A6, NAP1L6P, TCEAL4, MYLK, YPEL5, GTF2IP4, BRD7, BMPR1A, SURF4, TOR1AIP1, ITPK1, ITPR1, RASSF3, DIPK1A, ZC4H2, NIFK-AS1, LOH12CR2, TSPYL3, CHMP3,
PJA2, ZBTB4, ARMC9, RPS6KA5, SLC2A1-DT, TERF1, NTN1, TAGLN, SCRG1, PGM5, VCF2, NT5DC3, SPEG, LCA5, PDCD11, PYGB, LDLRAD4, MMGT1, SPART, COPG1, ANTXR2, PDZRN4, FAM124A, FAM13B, KANK2,
LINC01990, DPF2, ADH5, C9orf78, EFTUD2, DIPK2A, NET1, H2AZ2, KIDINS220, TGFB1I1, ARHGAP5, WLS, POC1B, FAM66C, DYNC1I2, VCP, PDZRN3, KATNAL1, MYEF2, LIFR-AS1, PIP4P2, FNBP1, NTRK3, PCDH20, RNU6-8,
ILK, KLHL23, CD27-AS1, RPN2, SAP30, WDR36, CSRP2, TLN1, ROCK1, SCAMP3, DMWD, TECPR2, ZNF615, HMGXB3, FERMT2, AIP, TRPC1, PPP2CB, PHF19, WAC, WWC3, ARHGEF17, NR1H2, SEPTIN7, PCSK7,
FAM228B, RFTN2, POLR1C, SPARCL1, PCYT1B, YTHDF2, KBTBD3, TUFM, MPDU1, NCLN, SLC48A1, MBD5, RNF216-IT1, ARHGEF26, G3BP1, SEC61A1, ZCCHC24, ITPKB, SSBP3, SBDS, NXPH3, TSC22D1, RPRD1A, PCDHB6, SLC45A1,
SERGEF, MTG1, CACNA1H, COASY, FOXF2, DORIP1, EIF5A, NKX6-1, GOLGA7, JAZF1, ACTA2, PPP2R5C, DCBLD1, RARB, ZDHHC15, FGD5-AS1, FRY, EIF4A1, PIP4K2A, MINDY3, CMTR2, DBNDD2, CHURC1, XPA, RTL8A
